GO term: FANCM-MHF complex
Species: Danio rerio
Database: Gene Ontology annotations
Description: A protein complex contains the proteins FANCM and MHF, or their orthologs, plays an essential role in DNA remodeling, protects replication forks, and is conserved in eukaryotes.
Identifier: GO:0071821
Parent terms: is a nuclear protein-containing complex
Aspect: cellular component
Evidence codes: IBA biological aspect of ancestor

Genes annotated directly (1):
- cenpx (centromere protein X): part of, IBA
